Organism: Drosophila melanogaster
Source: Gene Ontology annotations
Aspect: biological process
Evidence codes: IGI genetic interaction; IMP mutant phenotype

Genes annotated directly (17):
- Asx (Additional sex combs): involved in, IMP PMID:16388795
- Cks30A (Cyclin-dependent kinase subunit 30A): involved in, IMP PMID:16033797
- CycA (Cyclin A): involved in, IGI with CycB, CycB3 PMID:18291653
- CycB (Cyclin B): involved in, IGI with CycA, CycB3 PMID:18291653
- CycB3 (Cyclin B3): involved in, IGI with CycA, CycB PMID:18291653
- E(z) (Enhancer of zeste): involved in, IMP PMID:16388795
- larp (La related protein): involved in, IMP PMID:19631203
- Pc (Polycomb): involved in, IMP PMID:16388795
- ph-d (polyhomeotic distal): involved in, IMP PMID:16388795
- ph-p (polyhomeotic proximal): involved in, IMP PMID:16388795
- Psc (Posterior sex combs): involved in, IMP PMID:16388795
- SAK (Sak kinase): involved in, IMP PMID:18196975
- Sas-4 (Spindle assembly abnormal 4): involved in, IMP PMID:18196975
- shi (shibire): involved in, IMP PMID:25661871
- Sumo (Small ubiquitin like modifier): involved in, IMP PMID:19529778
- toc (toucan): involved in, IMP PMID:11783007; IMP PMID:15670212
- Trl (Trithorax-like): involved in, IMP PMID:8620838

GO term: syncytial blastoderm mitotic cell cycle
Mitotic division cycles 10 to 13 of the insect embryo. This is the second phase of the syncytial period where nuclei divide in a common cytoplasm without cytokinesis. The majority of migrating nuclei reach the embryo surface during cycle 10, after which they divide less synchronously than before, and the syncytial blastoderm cycles lengthen progressively.
Identifier: GO:0035186
Parent terms: is a cell cycle comprising mitosis without cytokinesis; is a mitotic cell cycle, embryonic
